Organism: Homo sapiens
Source: KEA3, Cheng.PPI library
Content: binding partners compiled by Cheng and colleagues

Interacting proteins (31):
ACP1 CBL CDH5 CDK17 CLDN4 EFNA1 EFNA2 EFNA3 EFNA4 EFNA5 EGFR ELAVL1 EPHA7 GATAD1 GRB2 GRK2 JAG1 KPNA3 LSM7 NUDT9 PIK3R1 PIK3R2 PSME2 PTK2 PTPN11
RASA1 RBL1 SHC1 SLA TIAM1 TNFAIP1

Kinase: EPHA2 (EPH receptor A2)
